Organism: Homo sapiens
Source: Enrichr library Elsevier Pathway Collection
Set type: genes taking part in a curated pathway
Resource: http://www.transgene.ru/disease-pathways/

Genes (11):
- FN1 (fibronectin 1)
- IL4R (interleukin 4 receptor)
- JAK3 (Janus kinase 3)
- IL2RG (interleukin 2 receptor subunit gamma)
- FOS (Fos proto-oncogene, AP-1 transcription factor subunit)
- POSTN (periostin)
- IL13 (interleukin 13)
- MMP2 (matrix metallopeptidase 2)
- TYK2 (tyrosine kinase 2)
- JAK1 (Janus kinase 1)
- IL13RA1 (interleukin 13 receptor subunit alpha 1)

Gene list: Periostin (POSTN) Production by Airway Epithelium in Asthma
